Organism: Mus musculus
Source: miEAA, NPInter mature

microRNAs (2):
mmu-miR-3064-5p, mmu-miR-3085-3p

microRNA set: NONMMUG008219
